resistance to chemicals: decreased (methyl methanesulfonate)
Nakaseomyces glabratus CBS 138, Candida Genome Database phenotype annotations

Parent terms: is a resistance to chemicals: decreased

Genes whose perturbation gives this phenotype (10):
- ABF1 (DNA-binding protein ABF1): overexpression, haploid, classical genetics PMID:41106771
- HHF2 (histone H4): null, haploid, classical genetics PMID:32134928
- CKB1 (casein kinase 2 regulatory subunit CKB1): null, haploid, classical genetics PMID:37891489
- HHT1 (histone H3): null, haploid, classical genetics PMID:32134928
- KRE29 (Smc5-Smc6 complex subunit KRE29): null, haploid, classical genetics PMID:16775745
- HHT3: null, haploid, classical genetics PMID:32134928
- HHF1: null, haploid, classical genetics PMID:32134928
- CKB2 (casein kinase 2 regulatory subunit CKB2): null, haploid, classical genetics PMID:37891489
- HHF3: null, haploid, classical genetics PMID:32134928
- HHT2 (histone H3): null, haploid, classical genetics PMID:32134928
